Organism: Homo sapiens
Source: Enrichr library Rummagene transcription factors
Set type: gene sets mined from supplementary tables of open-access papers
Resource: https://rummagene.com/

Genes (915):
A2M, AAMDC, ABCA3, ABCA6, ABCA8, ABCG1, ABCG2, ABHD5, ABHD6, ABLIM1, ABLIM3, ACACB, ACADL, ACAT1, ACE, ACP5, ACTG2, ACVRL1, ADAMTS1, ADAMTS8, ADAMTSL3, ADARB1, ADCY9, ADD1, ADGRB3,
ADGRE1, ADGRF5, ADGRL2, ADGRL3, ADH1A, ADH1B, ADH1C, ADRB2, AGER, AGTPBP1, AGTR1, AGTR2, AHNAK, AK1, AKAP12, AKAP13, AKAP7, ALDH1A1, ALDH2, ALOX5, ALOX5AP, AMOTL2, ANGPT1, ANK2, ANK3,
ANKS1A, ANXA11, ANXA3, AOC3, AOX1, AP1S2, APC, APOBR, APOL1, APOL2, APOL3, APOL4, APOLD1, AQP1, AQP4, ARAP1, ARAP2, ARAP3, ARGLU1, ARHGAP15, ARHGAP24, ARHGAP25, ARHGAP29, ARHGAP44, ARHGAP6,
ARHGEF10, ARHGEF15, ARHGEF17, ARHGEF26, ARHGEF3, ARHGEF40, ARHGEF6, ARMCX1, ARMH3, ASPA, ATP10A, ATP1A2, ATXN7, AXL, BCHE, BCL2L2, BEX4, BMP2, BMP5, BTG1, BTK, C4BPA, C5AR1, C7, CA2,
CA3, CA4, CACNA2D2, CADM1, CALCOCO1, CALCOCO2, CALCRL, CALHM2, CALM1, CALM2, CALM3, CAMK2N1, CAPN3, CASKIN2, CASP1, CASQ2, CASZ1, CAT, CAV1, CAV2, CAVIN1, CAVIN2, CAVIN3, CBFA2T3, CBX7,
CCDC68, CCDC69, CCL15, CCL23, CCN5, CCND3, CCRL2, CD101, CD302, CD34, CD36, CD52, CD69, CD81, CD83, CD93, CDH13, CDH19, CDH5, CDKN1C, CDO1, CEBPD, CES1, CES1P1, CFD,
CFP, CHN1, CHRDL1, CIRBP, CITED2, CLDN18, CLDN5, CLEC10A, CLEC1A, CLEC3B, CLIC3, CLIC5, CLU, CNN1, COL13A1, COL4A3, COLEC12, CORO2B, COX7A1, CPA3, CPB2, CPQ, CRBN, CREBL2, CRIM1,
CRK, CRTAC1, CRY2, CRYAB, CSF3R, CSPG4, CSRP1, CTDSP1, CTDSPL, CTIF, CTNNAL1, CTSH, CTSO, CX3CR1, CXCL1, CXCL12, CXCL2, CXCL3, CYB5A, CYBRD1, CYLD, CYP27A1, CYP4B1, CYRIA, DAAM2,
DAB2, DACH1, DAPK1, DAPK2, DCHS1, DCN, DDR2, DENND2A, DENND3, DENND5A, DES, DIAPH2, DIXDC1, DKK2, DKK3, DLC1, DMD, DMXL1, DNAJB4, DNASE1L3, DOCK4, DOCK6, DOCK9, DOK2, DPEP2,
DPT, DPYSL2, DRAM1, DUOX1, DUSP1, ECM2, EDN1, EDNRA, EDNRB, EFCC1, EFEMP1, EFNB2, EGFL7, EGR1, EGR2, EHD1, EHD2, EIF1, ELMO1, EMCN, EML1, EMP1, EMP2, ENG, ENTREP1,
EOGT, EPAS1, EPB41L2, EPB41L3, EPHX2, EPS15, ERBB4, ERG, ESD, ETF1, ETS2, ETV1, EZH1, F8, FABP4, FAM107A, FAM13B, FAM184A, FAT4, FAXDC2, FBLN1, FBLN5, FBP1, FBXL5, FBXL7,
FCGRT, FERMT2, FEZ1, FGF2, FGF7, FGFR4, FGR, FHL1, FHL5, FIG4, FLI1, FLRT3, FLVCR2, FMO2, FNBP1, FOSB, FOXF1, FOXF2, FOXN3, FOXO1, FRMD4A, FRMD4B, FRY, FXYD1, FXYD6,
FXYD6P3, FYN, FZD4, GAB2, GAB4, GABARAPL1, GABARAPL3, GADD45B, GAS6, GAS7, GATA2, GATA6, GDF10, GFOD1, GGA2, GGT1, GGT2P, GGT3P, GGTLC1, GGTLC2, GGTLC3, GHR, GIMAP4, GIMAP5, GIMAP6,
GIPC2, GJA4, GMFG, GNA11, GNAQ, GNG11, GORASP1, GPA33, GPC3, GPD1, GPD1L, GPER1, GPM6A, GPM6B, GPR20, GPRASP1, GPRC5A, GPX3, GRIA1, GRK5, GSTM1, GSTM5, GUCY1A1, GYPC, H2AJ,
HBA1, HBA2, HBB, HBD, HBE1, HBEGF, HBG1, HBG2, HCK, HDC, HEG1, HERC1, HIGD1B, HK3, HLF, HLX, HOXA5, HPCAL1, HPGDS, HPS5, HSD17B4, HSD17B6, HSDL2, HSPB2, HSPB6,
HSPB8, HYAL1, HYAL2, ICAM2, ID2, ID3, ID4, IFFO1, IFT88, IL11RA, IL18R1, IL18RAP, IL33, IL33R, IL3RA, IL6R, IL6ST, IL7R, ILK, INPP1, INPP5A, INPP5K, IP6K1, IQGAP2, IQSEC1,
IRAK3, ITGA10, ITGA5, ITGA8, ITGAL, ITIH3, ITIH5, ITM2A, ITPKB, ITPR1, ITPRID2, ITSN2, JAM2, JCAD, KANK2, KANK3, KANSL1L, KAT2B, KAZN, KCNA5, KCNAB1, KCNJ15, KCNJ8, KCNK3, KCTD12,
KIAA0040, KIAA0513, KIF1C, KL, KLF10, KLF11, KLF2, KLF4, KLF6, KLF9, LAMA2, LAMA4, LAMB2, LAMC3, LAMP3, LBH, LCAT, LDB2, LDLR, LEPR, LHFPL6, LIFR, LIMCH1, LIMS2, LMBRD1,
LMCD1, LMO2, LMO7, LMOD1, LONP2, LPL, LRRC2, LRRC32, LRRC36, LRRFIP1, LRRFIP2, LRRN3, LST1, LTA4H, LTBP4, LTC4S, LY86, LYVE1, MACF1, MAFF, MAL, MAN1C1, MAOA, MAOB, MAP3K8,
MAP4, MAPRE2, MARCO, MAST3, MCOLN1, MECOM, MECP2, MEF2A, MEF2C, MEIS1, MEIS2, MEOX2, MFAP4, MFNG, MGLL, MICAL1, MITF, MME, MMP19, MMP28, MMRN1, MMRN2, MOCS1, MPDZ, MRC1,
MS4A2, MSN, MSR1, MSRA, MT1X, MT2A, MTARC2, MTM1, MTMR9, MVB12B, MYCT1, MYH10, MYH11, MYL9, MYLK, MYO1F, MYRF, N4BP1, N4BP2L1, N4BP2L2, NAAA, NAALADL1, NCALD, NCF2, NCOA1,
NCOA4, NDN, NDNF, NDRG2, NEBL, NEDD4L, NEDD9, NEK7, NES, NFASC, NFATC3, NFKBIA, NINJ2, NISCH, NLRP1, NOTCH4, NPR1, NPR2, NR2F1, NR3C1, NR3C2, NR4A1, NRGN, NTRK3, NXF3,
ODAM, OGN, OLFM1, OLFML1, OLFML2A, OLFML3, OLR1, OSBPL11, OSBPL1A, OTULINL, P2RY13, P2RY14, P3H2, PALM, PALM2AKAP2, PALMD, PAPSS1, PAPSS2, PARVA, PCDH12, PCDH17, PCDH9, PCDHGA1, PCDHGA10, PCDHGA11,
PCDHGA12, PCDHGA2, PCDHGA3, PCDHGA4, PCDHGA5, PCDHGA6, PCDHGA7, PCDHGA9, PCDHGB1, PCDHGB2, PCDHGB4, PCDHGB5, PCDHGB6, PCDHGB7, PCDHGB8P, PCDHGC3, PCDHGC4, PCDHGC5, PCF11, PCOLCE2, PCSK5, PCYOX1, PDE2A, PDE8B, PDGFB,
PDK4, PDLIM1, PDLIM2, PDLIM3, PDS5B, PDZD2, PDZRN3, PDZRN4, PECAM1, PER1, PF4, PF4V1, PGC, PHACTR1, PHACTR2, PHF2, PIAS1, PID1, PIK3C2B, PIK3R1, PILRB, PINK1, PIP5K1B, PITPNA, PJA2,
PKIG, PKNOX2, PLA1A, PLA2G1B, PLA2G4C, PLA2G5, PLAC8, PLAGL1, PLCE1, PLCL1, PLEKHO2, PLLP, PLPP3, PLSCR4, PLXNA2, PMP22, PNPLA6, PNRC2, PODXL, PPARG, PPBP, PPM1F, PPP1R12B, PPP1R15A, PPP1R16B,
PPP2CB, PPP2R5A, PPP3CC, PRELP, PRKCB, PRKCH, PRKCQ, PRKCZ, PROS1, PRX, PTGDS, PTGER4, PTGFR, PTGIR, PTH1R, PTPN21, PTPRB, PTPRD, PTPRM, PTPRN2, PURA, PXDC1, PZP, QKI, RAB11FIP1,
RAB11FIP2, RAB14, RAI2, RAMP2, RAMP3, RAPGEF4, RASGRF1, RASIP1, RASL12, RASSF2, RBMS3, RBP4, RCAN1, RCAN2, RCBTB2, RECK, REEP1, RETN, RETREG1, REV3L, RFTN1, RGCC, RGL1, RGN, RGS13,
RGS5, RGS9, RIN3, RIPOR1, RMDN3, RNASE4, RNH1, ROBO4, ROR1, RPGR, RPS6KA2, RPS6KA5, RRAS, RTN1, RUFY2, RUNX1T1, RXRA, RXRG, RYBP, RYR2, S100A3, S100A4, S1PR1, SACM1L, SAP18,
SASH1, SATB1, SCARA3, SCARF1, SCN1A, SCN7A, SCNN1B, SECISBP2L, SELENBP1, SELENOP, SELP, SEMA3E, SEMA3G, SEMA5A, SEMA6A, SERINC1, SERPINB6, SERPING1, SESN1, SETBP1, SFTPB, SFTPC, SFTPD, SGCE, SGCG,
SGK1, SH2B3, SH3BGRL, SH3BP5, SIDT2, SIK2, SLA, SLC11A1, SLC14A1, SLC15A3, SLC19A3, SLC1A1, SLC25A20, SLC26A2, SLC27A3, SLC31A2, SLC35A1, SLC39A8, SLC46A3, SLC66A2, SLC6A4, SLC7A7, SLCO2A1, SLCO2B1, SLIT2,
SLIT3, SLPI, SMAD6, SMAD7, SMARCA2, SNCA, SNRK, SNX1, SOBP, SOCS2, SOD3, SORBS1, SOSTDC1, SOX17, SPARCL1, SPOCK2, SPON1, SPRY4, SPTAN1, SPTBN1, SRPX, ST7, STAC, STARD13, STARD8,
STAT5A, STK10, STOM, STON1, STON1-GTF2A1L, STX11, STX12, STX2, STXBP6, SULT1A1, SULT1A2, SULT1A3, SULT1A4, SYNC, SYNE1, SYNE3, SYNM, SYNPO, TACC1, TAL1, TBC1D2, TBX2, TBX3, TBX4, TBX5,
TCF4, TCF7L1, TEK, TEX14, TGFB1I1, TGFBR2, TGFBR3, THBD, THEMIS2, THSD1, TIE1, TIMP3, TJP1, TJP2, TLE4, TLR4, TM6SF1, TMEM100, TMEM140, TMEM204, TMEM35A, TMEM47, TMEM74B, TMEM9B, TMOD1,
TNFRSF1B, TNFSF12, TNFSF12-TNFSF13, TNFSF13, TNNC1, TNS1, TNS2, TNS3, TNXA, TNXB, TPK1, TPPP3, TPT1, TPT1P8, TRAK2, TRHDE, TRPC6, TRPV2, TSC1, TSC22D3, TSPAN4, TSPAN7, TTN, TUBB6, TYROBP,
UBA7, UBL3, ULK2, UNC13B, UPK3B, UST, VCL, VEGFD, VGLL3, VIM, VIP, VIPR1, VPS13D, VSIG4, VSTM4, VWF, WASF3, WASHC2A, WASHC2C, WFDC1, WFS1, WIF1, WWC2, WWTR1, XPC,
YPEL5, ZBTB16, ZBTB20, ZCCHC24, ZDHHC14, ZEB1, ZEB2, ZFP36, ZFPM2, ZHX3, ZMIZ1, ZNF106, ZNF423, ZSCAN18, ZZEF1

Gene set: PMC5819186-13040 2018 163 MOESM3 ESM.xlsx-Lung-TCF21 TCF21
Study: PMC5819186
